# 23S rRNA (guanine(2445)-N(2))-methyltransferase activity

Organism: Escherichia coli K-12
Source: Gene Ontology annotations
Aspect: molecular function
Evidence codes: IEA electronic annotation

Catalysis of the reaction: S-adenosyl-L-methionine + guanosine(2445) in 23S rRNA = N(2)-methylguanosine(2445) in 23S rRNA + S-adenosyl-L-homocysteine.

Genes annotated directly (1):
- rlmL (fused 23S rRNA m(2)G2445 methyltransferase and 23S rRNA m(7)G2069 methyltransferase): enables, IEA

Identifier: GO:0052915
Parent terms: is a rRNA (guanine-N2-)-methyltransferase activity
